Structure: SM3R.aap
Species: Caenorhabditis elegans
Database: Alliance of Genome Resources curated wild-type expression
Description: post-embryonic cell of pedigree SM3R.aap
Identifier: WBbt:0007349
Parent terms: is a post-embryonic cell

Genes expressed here (1):
- dig-1 (Mesocentin): (Nematoda Life Stage, in situ reporter) PMID:16887823
